GO term: alpha-1,6-mannosylglycoprotein 6-beta-N-acetylglucosaminyltransferase activity
Species: Mus musculus
Database: Gene Ontology annotations
Description: Catalysis of the reaction: UDP-N-acetyl-D-glucosamine + N-acetyl-beta-D-glucosaminyl-1,2-alpha-D-mannosyl-1,3(6)-(N-acetyl-beta-D-glucosaminyl-1,2-alpha-D-mannosyl,1,6(3))-beta-D-mannosyl-1,4-N-acetyl-beta-D-glucosaminyl-R = UDP + N-acetyl-beta-D-glucosaminyl-1,2-(N-acetyl-beta-D-glucosaminyl-1,6)-1,2-alpha-D-mannosyl-1,3(6)-(N-acetyl-beta-D-glucosaminyl-1,2-alpha-D-mannosyl-1,6(3))-beta-D-mannosyl-1,4-N-acetyl-beta-D-glucosaminyl-R. Only branched mannose glycopeptides with non-reducing N-acetylglucosamine terminal residues act as acceptors.
Identifier: GO:0030144
Synonyms: alpha-1,3(6)-mannosylglycoprotein beta-1,6-N-acetylglucosaminyltransferase activity; alpha-1,6-mannosyl-glycoprotein 6-beta-N-acetylglucosaminyltransferase activity
Parent terms: is a acetylglucosaminyltransferase activity; is a catalytic activity, acting on a glycoprotein
Aspect: molecular function
Evidence codes: EXP inferred from experiment; IBA biological aspect of ancestor; IDA direct assay; IEA electronic annotation; IMP mutant phenotype; ISO sequence orthology; ISS sequence or structural similarity

Genes annotated directly (2):
- Mgat5 (mannoside acetylglucosaminyltransferase 5): enables, EXP PMID:10700233; EXP PMID:12122020; IMP (occurs in brain) PMID:16413118; IEA; 3 more
- Mgat5b (mannoside acetylglucosaminyltransferase 5, isoenzyme B): enables, IDA (occurs in brain) PMID:16413118; IEA; ISS; IBA; 1 more
